regulation of cuticle pigmentation (GO:0048079)
Drosophila melanogaster, FlyEnrichr library GO Biological Process 2018

Set type: genes annotated to a Gene Ontology biological process

Genes (15):
- Ask1 (Apoptotic signal-regulating kinase 1)
- Ddc (Dopa decarboxylase)
- e (ebony)
- Hr38 (Hormone receptor-like in 38)
- lic (licorne)
- mgl (Megalin)
- Mkk4 (MAP kinase kinase 4)
- p38a (p38a MAP kinase)
- p38b (p38b MAP kinase)
- p38c (p38c MAP kinase)
- ple (pale)
- Sar1 (Secretion-associated Ras-related 1)
- Sec23 (Secretory 23)
- Sec24CD (Secretory 24CD)
- y (yellow)
